negative regulation of mitochondrial translation
Macaca mulatta, Gene Ontology annotations

Any process that stops, prevents, or reduces the frequency, rate or extent of the chemical reactions and pathways resulting in the formation of proteins by the translation of mRNA in a mitochondrion.

Identifier: GO:0070130
Synonyms: negative regulation of mitochondrial protein anabolism; negative regulation of mitochondrial protein biosynthesis; negative regulation of mitochondrial protein formation; negative regulation of mitochondrial protein synthesis
Parent terms: is a negative regulation of translation; is a regulation of mitochondrial translation
Regulates: negatively regulates mitochondrial translation
Aspect: biological process
Evidence codes: IEA electronic annotation

Genes annotated directly (1):
- MALSU1 (mitochondrial assembly of ribosomal large subunit 1): involved in, IEA
